microRNA set: mir-4523
Species: Homo sapiens
Database: miEAA, miRBase Family precursor

microRNAs (1):
- hsa-mir-4523
